# hsa00620 Pyruvate metabolism

Organism: Homo sapiens
Source: miEAA, miRWalk Pathways mature

microRNAs (83):
hsa-miR-615-3p, hsa-miR-125a-5p, hsa-miR-20a-5p, hsa-miR-1-3p, hsa-miR-766-3p, hsa-miR-423-3p, hsa-miR-26b-5p, hsa-miR-130b-5p, hsa-miR-320c, hsa-miR-99a-5p, hsa-miR-1180-3p, hsa-miR-15b-5p, hsa-miR-27a-3p, hsa-miR-183-5p, hsa-miR-320a-3p, hsa-miR-497-5p, hsa-miR-27b-3p, hsa-miR-331-3p, hsa-miR-23a-3p, hsa-miR-23b-3p, hsa-miR-155-5p, hsa-miR-33a-5p, hsa-miR-98-5p, hsa-miR-222-3p, hsa-miR-193b-3p,
hsa-let-7b-5p, hsa-miR-484, hsa-miR-330-3p, hsa-miR-197-3p, hsa-miR-30a-5p, hsa-miR-324-5p, hsa-miR-16-5p, hsa-miR-326, hsa-miR-328-3p, hsa-miR-192-5p, hsa-miR-378a-3p, hsa-let-7a-5p, hsa-miR-148b-3p, hsa-miR-935, hsa-miR-128-3p, hsa-miR-21-5p, hsa-miR-186-3p, hsa-miR-25-3p, hsa-miR-221-3p, hsa-let-7c-5p, hsa-miR-191-5p, hsa-miR-296-3p, hsa-miR-18a-3p, hsa-miR-181a-5p, hsa-miR-34a-5p,
hsa-miR-100-5p, hsa-miR-1301-3p, hsa-miR-24-3p, hsa-miR-375-3p, hsa-miR-425-3p, hsa-miR-92a-3p, hsa-miR-7-5p, hsa-miR-99b-5p, hsa-miR-877-3p, hsa-miR-122-5p, hsa-miR-342-5p, hsa-miR-133a-3p, hsa-miR-30c-5p, hsa-miR-92b-3p, hsa-miR-423-5p, hsa-miR-1226-3p, hsa-miR-215-5p, hsa-miR-10b-5p, hsa-miR-339-5p, hsa-miR-335-5p, hsa-miR-3187-3p, hsa-miR-769-5p, hsa-miR-17-5p, hsa-miR-324-3p, hsa-miR-125b-5p,
hsa-miR-186-5p, hsa-miR-185-5p, hsa-miR-30d-5p, hsa-let-7f-5p, hsa-miR-22-3p, hsa-miR-133b, hsa-miR-124-3p, hsa-miR-1260b
